Organism: Mus musculus
Source: miEAA, miRTarBase mature

microRNAs (2):
- mmu-miR-425-5p
- mmu-miR-9-5p

microRNA set: Nmt2
